Organism: Mus musculus
Source: miEAA, miRWalk GO mature

microRNAs (6):
- mmu-miR-425-5p
- mmu-miR-146a-5p
- mmu-miR-340-5p
- mmu-miR-17-5p
- mmu-miR-7b-5p
- mmu-miR-301b-3p

microRNA set: GO0043422 protein kinase b binding
